Gene list: fbln5
Species: Homo sapiens
Database: Harmonizome dataset GeneRIF Biological Term Annotations
Description: fibulin 5. The protein encoded by this gene is a secreted, extracellular matrix protein containing an Arg-Gly-Asp (RGD) motif and calcium-binding EGF-like domains. It promotes adhesion of endothelial cells through interaction of integrins and the RGD motif. It is prominently expressed in developing arteries but less so in adult vessels. However, its expression is reinduced in balloon-injured vessels and atherosclerotic lesions, notably in intimal vascular smooth muscle cells and endothelial cells. Therefore, the protein encoded by this gene may play a role in vascular development and remodeling. Defects in this gene are a cause of autosomal dominant cutis laxa, autosomal recessive cutis laxa type I (CL type I), and age-related macular degeneration type 3 (ARMD3). [provided by RefSeq, Jul 2008] (NCBI Entrez Gene Database, 10516)
Set type: biological term
Association: gene-biological term associations from literature-supported statements describing functions of genes
Measurement: association by literature curation

Genes (6):
EFEMP2, ELN, FBLN5, HIF1A, LTBP4, MMP9
